# Goldmann-Favre syndrome ORPHA:53540

Organism: Homo sapiens
Source: Enrichr library Orphanet Augmented 2021
Set type: genes associated with a disease
Resource: http://www.orphadata.org/

Genes (101):
- ABCA4 (ATP binding cassette subfamily A member 4)
- AIPL1 (AIP like 1 HSP90 co-chaperone)
- ALDH7A1 (aldehyde dehydrogenase 7 family member A1)
- ANKRD18B (ankyrin repeat domain 18B)
- ARHGAP29 (Rho GTPase activating protein 29)
- ARHGEF26 (Rho guanine nucleotide exchange factor 26)
- ARHGEF28 (Rho guanine nucleotide exchange factor 28)
- BMPR1B (bone morphogenetic protein receptor type 1B)
- CAP2 (cyclase associated actin cytoskeleton regulatory protein 2)
- CC2D2A (coiled-coil and C2 domain containing 2A)
- CCDC150P1 (coiled-coil domain containing 150 pseudogene 1)
- CCDC40 (coiled-coil domain 40 molecular ruler complex subunit)
- CNGB1 (cyclic nucleotide gated channel subunit beta 1)
- CNGB3 (cyclic nucleotide gated channel subunit beta 3)
- CPLX4 (complexin 4)
- CT62 (cancer/testis associated 62)
- DCBLD2 (discoidin, CUB and LCCL domain containing 2)
- DEFB119 (defensin beta 119)
- DGCR5 (DiGeorge syndrome critical region gene 5)
- DNAH11 (dynein axonemal heavy chain 11)
- DYNC2H1 (dynein cytoplasmic 2 heavy chain 1)
- EFCAB6 (EF-hand calcium binding domain 6)
- EFHC1 (EF-hand domain containing 1)
- EML1 (EMAP like 1)
- ENAH (ENAH actin regulator)
- FABP12 (fatty acid binding protein 12)
- FAM227A (family with sequence similarity 227 member A)
- FAXC (failed axon connections homolog, metaxin like GST domain containing)
- FBXL2 (F-box and leucine rich repeat protein 2)
- FIGN (fidgetin, microtubule severing factor)
- GABRR3 (gamma-aminobutyric acid type A receptor subunit rho3)
- GNAT1 (G protein subunit alpha transducin 1)
- GNGT1 (G protein subunit gamma transducin 1)
- GPR137C (G protein-coupled receptor 137C)
- GREB1L (GREB1 like retinoic acid receptor coactivator)
- GRM6 (glutamate metabotropic receptor 6)
- GSTO2 (glutathione S-transferase omega 2)
- GUCA1C (guanylate cyclase activator 1C)
- IFT22 (intraflagellar transport 22)
- IFT81 (intraflagellar transport 81)
- IGFL4 (IGF like family member 4)
- IMPG1 (interphotoreceptor matrix proteoglycan 1)
- INSYN2A (inhibitory synaptic factor 2A)
- INTU (inturned planar cell polarity protein)
- IQCH (IQ motif containing H)
- KCNV2 (potassium voltage-gated channel modifier subfamily V member 2)
- KCTD1 (potassium channel tetramerization domain containing 1)
- KIAA1549 (KIAA1549)
- LRIT1 (leucine rich repeat, Ig-like and transmembrane domains 1)
- LRRC49 (leucine rich repeat containing 49)
- LYPD6 (LY6/PLAUR domain containing 6)
- MID1 (midline 1)
- MOK (MOK protein kinase)
- MPP4 (MAGUK p55 scaffold protein 4)
- MTCL1 (microtubule crosslinking factor 1)
- MYO10 (myosin X)
- NPHP1 (nephrocystin 1)
- NPVF (neuropeptide VF precursor)
- NR2E3 (nuclear receptor subfamily 2 group E member 3)
- NXNL2 (nucleoredoxin like 2)
- OPN1LW (opsin 1, long wave sensitive)
- OR6B3 (olfactory receptor family 6 subfamily B member 3)
- OVCH2 (ovochymase 2)
- PBX1 (PBX homeobox 1)
- PCLO (piccolo presynaptic cytomatrix protein)
- PDC (phosducin)
- PDE6A (phosphodiesterase 6A)
- PDZPH1P (PDZ and pleckstrin homology domains 1, pseudogene)
- PLCD4 (phospholipase C delta 4)
- PLOD2 (procollagen-lysine,2-oxoglutarate 5-dioxygenase 2)
- PRKAA2 (protein kinase AMP-activated catalytic subunit alpha 2)
- RANBP17 (RAN binding protein 17)
- RASSF8 (Ras association domain family member 8)
- RAX2 (retina and anterior neural fold homeobox 2)
- RBP3 (retinol binding protein 3)
- RGR (retinal G protein coupled receptor)
- RHO (rhodopsin)
- RP1 (RP1 axonemal microtubule associated)
- RP1L1 (RP1 like 1)
- RS1 (retinoschisin 1)
- SERTAD4 (SERTA domain containing 4)
- SHANK2 (SH3 and multiple ankyrin repeat domains 2)
- SHROOM3 (shroom family member 3)
- SPATA17 (spermatogenesis associated 17)
- SRGAP1 (SLIT-ROBO Rho GTPase activating protein 1)
- SYT1 (synaptotagmin 1)
- TACC2 (transforming acidic coiled-coil containing protein 2)
- TFAP2C (transcription factor AP-2 gamma)
- TGFB2 (transforming growth factor beta 2)
- THSD4 (thrombospondin type 1 domain containing 4)
- TJP1 (tight junction protein 1)
- TLCD5 (TLC domain containing 5)
- TMEM67 (transmembrane protein 67)
- TTC8 (tetratricopeptide repeat domain 8)
- TULP1 (TUB like protein 1)
- UACA (uveal autoantigen with coiled-coil domains and ankyrin repeats)
- USH2A (usherin)
- VSX1 (visual system homeobox 1)
- VSX2 (visual system homeobox 2)
- YAP1 (Yes1 associated transcriptional regulator)
- ZNF462 (zinc finger protein 462)
